Organism: Homo sapiens
Source: miEAA, miRBase Seed family mature

microRNAs (1):
- hsa-miR-4727-3p

microRNA set: UAGUGGG
